Organism: Mus musculus
Source: Mouse Genome Informatics, Mammalian Phenotype annotations of single-gene genotypes

Genes whose perturbation gives this phenotype (2):
- Ascl1 (achaete-scute family bHLH transcription factor 1): Ascl1<tm1And>/Ascl1<+> PMID:10952889
- Neurod1 (neurogenic differentiation 1): Neurod1<tm1Mjts>/Neurod1<tm1Mjts> PMID:18339630

Phenotype: decreased solitary pulmonary neuroendocrine cell number
decreased number of the specialized non-ciliated, round- to oval-shaped epithelial cells found as solitary cells in the nasal respiratory epithelium and the mucosa of the larynx, trachea and bronchi up to the terminal bronchioles; PNECs are the first cell type to differentiate during early fetal lung development, produce amine (e.g. serotonin, 5-HT) and peptides (e.g. bombesin, calcitonin) with growth factor-like properties, and appear to be involved in processes ranging from lung development and respiratory physiology to repair, disease and carcinogenesis
Identifier: MP:0010916
Synonyms: decreased bronchiolar Kulchitsky cell number; decreased Feyrter cell number; decreased Kulschitzky cells; decreased Kultschitzky cell of bronchiole number; decreased PNECs; decreased respiratory enterochromaffin cell number
Parent terms: is a abnormal solitary pulmonary neuroendocrine cell morphology
Child terms with annotated genes: absent solitary pulmonary neuroendocrine cells (1)
